ganglioside galactosyltransferase activity
Macaca mulatta, Gene Ontology annotations

Catalysis of the reaction: UDP-galactose + N-acetyl-D-galactosaminyl-(N-acetylneuraminyl)-D-galactosyl-1,4-beta-D-glucosyl-N-acylsphingosine = UDP + D-galactosyl-1,3-beta-N-acetyl-D-galactosaminyl-(N-acetylneuraminyl)-D-galactosyl-D-glucosyl-N-acylsphingosine.

Identifier: GO:0047915
Parent terms: is a UDP-galactosyltransferase activity
Aspect: molecular function
Evidence codes: IEA electronic annotation

Genes annotated directly (1):
- B3GALT4 (beta-1,3-galactosyltransferase 4): enables, IEA
